PALD1 (Homo sapiens): relations recorded in curated interaction databases

PALD1 interacts with AFG2B (BioGRID) [PMID 33961781]; AKAP1 (BioGRID) [PMID 34079125]; ALPP (BioGRID) [PMID 33961781]; ANGPTL7 (BioGRID) [PMID 33961781]; AQP3 (BioGRID) [PMID 33961781]; ARF6 (BioGRID) [PMID 34079125]; BAG2 (BioGRID) [PMID 33961781]; CAMK2B (BioGRID) [PMID 33961781]; CDC42 (BioGRID) [PMID 31871319]; CDK13 (IntAct/BioGRID) [PMID 26186194, 28514442]; CFTR (IntAct) [PMID 36012204]; CUL3 (BioGRID) [PMID 35563538]; DERL1 (BioGRID) [PMID 34079125]; DYNLL2 (BioGRID) [PMID 33961781]; EMD (BioGRID) [PMID 34079125]; FIS1 (BioGRID) [PMID 32877691]; GADD45A (BioGRID) [PMID 33961781]; GJD3 (BioGRID) [PMID 34079125]; H1-2 (IntAct/BioGRID) [PMID 30021884]; H3C13 (IntAct) [PMID 30021884]; H3C14 (IntAct) [PMID 30021884]; H3C15 (IntAct) [PMID 30021884]; IL13RA2 (IntAct/BioGRID) [PMID 28514442, 33961781]; INF2 (BioGRID) [PMID 33961781]; INTS5 (BioGRID) [PMID 33961781].
PALD1 interacts with INTS7 (BioGRID) [PMID 33961781]; IRF7 (IntAct/BioGRID) [PMID 21903422]; KRAS (BioGRID) [PMID 34079125]; LAMP2 (BioGRID) [PMID 34079125]; LAMTOR1 (BioGRID) [PMID 34079125]; LGALS7 (IntAct/BioGRID) [PMID 28514442]; LGALS7B (IntAct/BioGRID) [PMID 28514442]; LMNA (IntAct/BioGRID) [PMID 30021884]; LSM12 (BioGRID) [PMID 29395067]; MACIR (BioGRID) [PMID 33961781]; MAP2K2 (BioGRID) [PMID 33961781]; MARCKS (BioGRID) [PMID 34079125]; MTCH2 (BioGRID) [PMID 32877691]; MYC (IntAct) [PMID 21150319]; NAA40 (BioGRID) [PMID 33916271]; NPAS2 (BioGRID) [PMID 33961781]; NPHP3 (IntAct/BioGRID) [PMID 27173435]; NXPH3 (IntAct/BioGRID) [PMID 26186194, 28514442]; OCIAD1 (BioGRID) [PMID 32877691]; P2RY6 (IntAct/BioGRID) [PMID 30833792]; PLEKHG7 (BioGRID) [PMID 33961781]; PTPN1 (BioGRID) [PMID 32877691]; PUDP (BioGRID) [PMID 33961781]; PXMP2 (BioGRID) [PMID 34079125]; RAB11A (BioGRID) [PMID 34079125].
PALD1 interacts with RAB35 (BioGRID) [PMID 34079125]; RAB4A (BioGRID) [PMID 34079125]; RAB9A (BioGRID) [PMID 34079125]; RAC1 (BioGRID) [PMID 31871319]; RAC2 (BioGRID) [PMID 31871319]; RHBDD1 (BioGRID) [PMID 31177093]; RHOA (BioGRID) [PMID 31871319]; RHOB (BioGRID) [PMID 31871319, 34079125]; RHOD (BioGRID) [PMID 31871319]; RHOF (BioGRID) [PMID 31871319]; RHOG (BioGRID) [PMID 31871319]; RHOQ (BioGRID) [PMID 31871319]; RHOT2 (BioGRID) [PMID 32877691]; SEC61B (BioGRID) [PMID 32788342, 34079125]; SEC62 (BioGRID) [PMID 34079125]; SLC25A46 (BioGRID) [PMID 32877691]; SPDL1 (BioGRID) [PMID 30258100]; ST7 (BioGRID) [PMID 29395067]; SUN1 (BioGRID) [PMID 33961781]; TACR3 (BioGRID) [PMID 33961781]; TIPARP (BioGRID) [PMID 35439318]; TLR9 (IntAct/BioGRID) [PMID 21903422]; TMEM17 (IntAct/BioGRID) [PMID 26638075]; TMEM216 (IntAct/BioGRID) [PMID 26638075]; TMT1A (BioGRID) [PMID 34079125].
PALD1 interacts with TOP3B (BioGRID) [PMID 35748872]; TRIM67 (BioGRID) [PMID 36215168]; UNC119 (IntAct/BioGRID) [PMID 26186194, 28514442, 33961781]; UNC119B (BioGRID) [PMID 33961781]; ZBP1 (BioGRID) [PMID 21903422].